Disease: Bardet-Biedl syndrome 13
Species: Mus musculus
Database: Alliance of Genome Resources disease annotations
Description: A Bardet-Biedl syndrome that has material basis in compound heterozygous mutation in the MKS1 gene on chromosome 17q22.
Identifier: DOID:0110135
Synonyms: BBS13
Parent terms: is a Bardet-Biedl syndrome
Evidence codes: IEA electronic annotation

Associated genes (1):
- Mks1 (MKS transition zone complex subunit 1): implicated via orthology, IEA based on MKS1 (Hsa)
